Disease: non-syndromic X-linked intellectual disability 105
Species: Danio rerio
Database: Alliance of Genome Resources disease annotations
Description: A non-syndromic X-linked intellectual disability characterized by borderline to moderate intellectual disability, variable poor or absent speech, and behavioral problems that has material basis in hemizygous mutation in the USP27X gene on chromosome Xp11.23.
Identifier: DOID:0112036
Synonyms: INTELLECTUAL DISABILITY, X-LINKED 105; MRX105; USP27X-RELATED CONDITION; XLID105; X-linked intellectual developmental disorder 105; X-linked mental retardation 105
Parent terms: is a non-syndromic X-linked intellectual disability; is a X-linked recessive disease
Evidence codes: IEA electronic annotation

Associated genes (1):
- usp22 (ubiquitin specific peptidase 22): implicated via orthology, IEA based on USP27X (Hsa)
